Transcription factor: ZNF292 (zinc finger protein 292)
Species: Homo sapiens
Database: ChEA3, Enrichr query co-occurrence library
Content: the 300 genes that most often appear with the factor in gene lists submitted for enrichment analysis

Co-occurring genes (299):
NCOA3, ANKRD12, ATRX, PHIP, JMJD1C, CHD9, PDPK1, NIPBL, KMT2C, COLEC11, NFAT5, CHD6, DST, BAZ2B, HOOK2, MED13, BCLAF1, ARID4B, BHLHE40, MGAM, KLHL24, LCOR, AKAP9, BPTF, ASH1L,
ATM, CHD2, RICTOR, BRWD1, INSL6, CEP350, EGR1, KMT2E, TAOK1, INSL3, KMT2A, WSB1, CREBRF, PNISR, TNRC6B, SMG1, USP34, PHF3, ZNF638, RB1CC1, KDM3A, ARHGAP5, MACF1, RSF1, NKTR,
REV3L, MBD1, PRRC2C, ZMYM2, MYCBP2, ARID4A, MED13L, RANBP2, DDIT4, AHNAK, ERBIN, ROCK1, PIK3R1, ARID5B, RORA, PPP1R12A, CHD1, TET2, VPS13C, BOD1L1, UBR5, AFF4, TXNIP, HOOK3, BIRC6,
ARID1A, LPP, EP300, MBNL1, ROCK2, APC, SLC38A2, STAG2, PTPN18, NFIB, HNRNPU, NR3C1, SCAF11, BBX, WNK1, EEA1, ZNF148, CCNG2, ZBTB20, SETD2, BNIP3L, VPS13A, RBM39, SRSF11, PIK3C2A,
ARID1B, VEGFA, CCDC88A, ARRDC3, PTEN, CTDSP2, LUC7L3, PRP4K, KAT6B, KDM5B, UTRN, TCF7L2, CHD7, HIF1A, HOOK1, DMTF1, KDM7A, XRN1, MCM2, TTC3, TRPM7, CREBBP, TBL1XR1, NRIP1, TNPO1,
FRYL, TOP2B, TRIO, CCNT2, THOC2, SREK1, LRIG1, SF3B1, PHC3, ARID2, ZEB2, DDX3X, SMC3, GCC2, QSER1, CEP170, KLF6, MTF2, KIF5B, MYO9A, ATF7IP, SLC25A36, SKIL, MAP3K1, DMXL1,
PXDN, FNIP1, JUN, UBN2, KAT6A, TPR, DDR2, SLC4A7, PBRM1, GOLGA4, TNRC6A, ANK3, TRAF3, BTG1, GNPDA1, MYSM1, ATAD2B, RSBN1, ZFHX3, IGF1R, NUFIP2, TUT4, PCMTD1, MORC3, FEM1C,
IL6ST, ETNK1, SMCHD1, MATR3, PKN2, NLRP6, NF1, FNDC3A, KTN1, XPO1, NSD1, MAP1B, PSD3, HELZ, TRIM33, ANKRD11, RASA1, MAP3K2, HHAT, TTC14, LYST, SRRM2, KMT5B, SYNE2, VPS13B,
PDS5B, SENP6, RBM25, RBPJ, MBTD1, ATP2B1, ABCA1, CPEB4, OGT, NCOA2, SOX4, HERC1, FOXO3, ZFP36L1, PHF20L1, MALAT1, HIVEP2, AURKB, BMPR2, RFX7, NCOR1, CREB1, EFNA2, AKAP13, LNPEP,
OGA, TRIP12, OSBPL8, SETX, SMARCAD1, NR1D2, SON, PRKCSH, RBBP6, ZFC3H1, CASP8AP2, RBM26, USP9X, DEK, LRP6, DICER1, JMY, EIF4A2, PIKFYVE, SORL1, CCAR1, MIB1, NBEAL1, IVNS1ABP, TIA1,
MBNL2, HECA, UBE3A, PUM2, GOLGB1, SP3, SPAG9, CELF2, RERE, KIF1B, FCHO2, NDRG1, ATP13A3, SOS1, KDM5A, TFRC, AFF1, DDX6, CD2AP, CDKN1A, SBNO1, RO60, EPRS1, PTBP2, FOSL2,
NAV2, SMC4, IRS2, SLC2A1, NAMPT, VCAN, ZEB1, CLK4, ZMYND8, ZBTB10, PNN, SECISBP2L, TRIM2, SPEN, CLOCK, SLTM, MAP4K4, FNDC3B, CDC42BPA, PDS5A, POLR1G, SGK1, CDK13, DPYSL2
